Organism: Homo sapiens
Source: ChEA3 tissue library, upper GI
Content: genes co-expressed with the factor in samples of this tissue

Co-expressed genes (300):
ZNF774, KB-1980E6.2, RPL7P60, RP11-484L7.2, ZNF665, TTLL7, MYO3B, ATP1A4, BRIP1, ZNF626, TMEM236, ZBTB8A, C17orf107, HBBP1, SNX18P8, RP11-809N8.5, MTCO2P11, LY6G6D, RP11-520B13.8, TRHDE, NFX1, MYO15A, ST8SIA1, GCM1, TPTE2P2,
NFE2, NLGN1, OLA1P3, ANKRD13D, CPN2, HBQ1, RP11-568K15.1, AP1B1P1, RP11-307O1.1, ZNF8, ALDH1L1, RPL17P19, FAM153B, RPL10P5, SPDYE3, ZNF383, ABRAXAS1, ZNF891, CATSPERT, P2RX7, CDC42SE2, RPS6KA5, RPS4XP21, GYPB, AC002543.2,
SLC38A5, CCDC144BP, SLC25A37, CEACAMP3, CEP97, TPTE2P3, ZNF391, RPL7P47, ATP10B, MS4A10, OR4K11P, AC020983.5, GYG2P1, OPN5, NAA11, FBXO15, RP5-1000K24.2, TNFRSF9, HSPB2, PLIN5, NUBPL, CASP16P, CDKL5, CBX3P3, RP11-249L12.1,
SLC35G6, SCN2B, RNFT2, ACBD7, RP11-42D20.1, NPW, ZNF556, CYB5R5, ABCB9, ASRGL1, TCL1A, ADAMTS4, ASB4, SLC35F4, HAGH, DNM1P46, SYT12, NHSL1, STXBP6, LYRM4, RP11-551L14.4, RP3-476K8.4, ZNF519, CHST6, DUSP28,
ZNF577, DPEP1, TCAF2, BCORP1, RP11-307A17.2, BPGM, RAB2B, GALNT9, PIAS2, CABP4, NTAN1, WHAMMP3, CPB1, ZC3H11D, CCDC144A, SCD5, WDPCP, PGGT1B, SLC25A45, HOXA5, MPV17, MIMS2, RP11-266L9.1, MFAP2, LCTL,
NEUROD2, FABP7, MCF2L2, WDR45, ZSCAN23, PURG, RP11-959F10.5, RP11-111M22.2, SAP25, GYPC, C11orf96, PHOSPHO1, SLC25A39, HBD, CNTLN, XK, KLRD1, OPHN1, UNC13C, ZNF585A, TMEM212, AL358852.1, ERCC4, CFAP69, RP11-454F8.2,
PAPSS2, FADS6, ARHGAP15, MIER2, RP11-428L21.2, HS3ST5, TAL1, TVP23A, NUFIP1, LCA5, CCDC169, HTN1, AHSP, PAX5, RP11-32P22.1, MGARP, ISLR2, GLRX5, AC107983.4, LRRC74B, ABCC6, SHC1P2, C2CD3, BLVRB, GHR,
ALAS2, USP3, DNASE1L2, RP11-66B24.3, ZNF451, ACSM4, ICE2, RP13-313G19.2, RP11-195F19.5, RP11-153I24.5, ST3GAL2, C5orf63, ADAMTSL3, ANKS4B, NXPE3, PUS7L, AF238380.8, GNRHR2, WNT2B, IGHVII-30-43, TRPM8, PCDH18, ZSCAN30, SWSAP1, MYOM3,
PCDHA4, PNLIPRP1, ORC4, SPTB, ARL2BPP6, PLA2G2C, POFUT3, SZT2, ZNF14, RP11-299L17.1, STXBP3, XKR3, NOPCHAP1, AIP, SAA2, BHLHE22, NXNL2, KCNJ10, SLC35D4, PSMB3, RPL39P26, SLC25A30, RP11-108B14.4, AC004824.1, AC004824.2,
CYSLTR1, VDAC1P8, ZNF583, ZNF557, SPMIP3, POLR1HASP, CDH7, FSIP2, NPS, RP11-96L14.7, PPP5D1P, KANK4, SNCA, OR4C50P, RNF6P1, DEFB124, SRGAP2C, AC007347.1, KIR3DX1, ALOX12P2, RP11-296O14.2, C2orf15, HLA-DQA1, CLN3, SSX9P,
TRIM72, ZIM3, POGLUT1, SNX29P2, PRORY, ECHDC1, AC073333.1, UGGT2, ISCA1, KRTAP5-7, PPP1R12A, SNX29, SPP2, MPV17L, DCUN1D1, SLC14A1, GUK1, RPAP2, RP11-749H20.3, HSPA8P17, MMS22L, TFDP2, TRMT112P6, EEF1DP4, ZNF813,
PLSCR5, EIF4E, C1QTNF3, CFAP99, UBTFL11, VSTM1, TM4SF19, TLL2, ZNF100, NRBF2P3, PIK3CG, GTF2H2, PDZD9, CARD14, RPL23AP8, ELOC, ZBTB8B, C15orf40, FCRL5, RP3-358H7.1, RP11-192C21.3, SCLY, GPX1, SPTLC3, C2orf92

Transcription factor: ZNF283 (zinc finger protein 283)
